Cancer cell, Blood
Homo sapiens, CellMarker 2.0

Cell Ontology: CL:0001064
Papers: Regulation of TSHR Expression in the Thyroid and Thymus May Contribute to TSHR Tolerance Failure in Graves' Disease Patients via Two Distinct Mechanisms. Frontiers in immunology 2019 (PMID 31379878) | Discovery and Characterization of 2,5-Substituted Benzoic Acid Dual Inhibitors of the Anti-apoptotic Mcl-1 and Bfl-1 Proteins. Journal of medicinal chemistry 2020 (PMID 31971799) | Genomic Progression of Precancerous Actinic Keratosis to Squamous Cell Carcinoma. The Journal of investigative dermatology 2021 (PMID 34480890) | Large-Scale Single-Cell and Bulk Sequencing Analyses Reveal the Prognostic Value and Immune Aspects of CD147 in Pan-Cancer. Frontiers in immunology 2022 (PMID 35464411)
Tissue: Blood
Condition: normal

Marker genes (13):
- BCL2 (BCL2 apoptosis regulator): reported as Bcl-2; experiment (PMID 31971799)
- CDKN2A (cyclin dependent kinase inhibitor 2A): experiment (PMID 34480890)
- Bfl-1: experiment (PMID 31971799)
- BSG (basigin (Ok blood group)): reported as CD147; experiment (PMID 35464411)
- PIK3CA (phosphatidylinositol-4,5-bisphosphate 3-kinase catalytic subunit alpha): experiment (PMID 34480890)
- CD68 (CD68 molecule): experiment (PMID 35464411)
- BCL2L1 (BCL2 like 1): experiment (PMID 31971799)
- TSHR (thyroid stimulating hormone receptor): experiment (PMID 31379878)
- TP53 (tumor protein p53): experiment (PMID 34480890)
- FBXW7 (F-box and WD repeat domain containing 7): experiment (PMID 34480890)
- MYC (MYC proto-oncogene, bHLH transcription factor): experiment (PMID 34480890)
- CD163 (CD163 molecule): experiment (PMID 35464411)
- MCL1 (MCL1 apoptosis regulator, BCL2 family member): reported as Mcl-1; experiment (PMID 31971799)
